inflammatory poikiloderma with hair abnormalities and acral keratoses
Xenopus tropicalis, Alliance of Genome Resources disease annotations

A skin disease characterized by mottled hyper- and hypopigmentation of the skin, sparse scalp hair and eyelashes, sparse or absent eyebrows, and palmoplantar keratoses that has material basis in homozygous mutation in the LTV1 gene on chromosome 6q24.2.

Identifier: DOID:0070510
Synonyms: IPHAK; LIPHAK; LIPHAK syndrome
Parent terms: is a autosomal recessive disease; is a pigmentation disease; is a palmoplantar keratosis; is a hair disease; is a Skin Abnormalities
Evidence codes: IEA electronic annotation

Associated genes (1):
- ltv1 (LTV1 ribosome biogenesis factor): implicated via orthology, IEA based on LTV1 (Hsa), LTV1 (Sce)
